microRNA set: Carcinoma Renal Cell
Species: Homo sapiens
Database: miEAA, MNDR precursor

microRNAs (12):
- hsa-mir-203a
- hsa-mir-664a
- hsa-mir-1184-1
- hsa-mir-486-1
- hsa-mir-663a
- hsa-mir-124-3
- hsa-mir-1972-1
- hsa-mir-451a
- hsa-mir-151a
- hsa-mir-124-2
- hsa-mir-371a
- hsa-mir-509-1
